Relations of Homo sapiens ANGPTL1 in curated interaction databases, through Pathway Commons

ANGPTL1 interacts with NR2F6 (HPRD) [PMID 10318855]; TEK (BIND/HPRD) [PMID 10051567, 15542434].